Organism: Rattus norvegicus
Source: singleCellBase
Tissue: Pineal gland

Markers, PMID 30347410 (2):
Aif1, Lyz2

Cell type: Microglia cells, Pineal gland
Papers: Single-cell RNA sequencing of the mammalian pineal gland identifies two pinealocyte subtypes and cell type-specific daily patterns of gene expression
